Organism: Rattus norvegicus
Source: Gene Ontology annotations
Aspect: biological process
Evidence codes: IEA electronic annotation; IMP mutant phenotype; ISO sequence orthology

Genes annotated directly (5):
- Prom2 (prominin 2): involved in, ISO
- Tsc2 (TSC complex subunit 2): involved in, IMP PMID:9045618
- Nr1h3 (nuclear receptor subfamily 1, group H, member 3): involved in, ISO
- Cav1 (caveolin 1): involved in, ISO
- Nr1h2 (nuclear receptor subfamily 1, group H, member 2): involved in, IEA; ISO

Further genes annotated to more specific terms (1):
- Stx1b (syntaxin 1B)

GO term: negative regulation of pinocytosis
Any process that stops, prevents, or reduces the frequency, rate or extent of pinocytosis. Pinocytosis is the process in which cells take in liquid material from their external environment; literally 'cell drinking'. Liquid is enclosed in vesicles, formed by invagination of the plasma membrane. These vesicles then move into the cell and pass their contents to endosomes.
Identifier: GO:0048550
Synonyms: down regulation of pinocytosis; down-regulation of pinocytosis; downregulation of pinocytosis
Parent terms: is a negative regulation of endocytosis; is a regulation of pinocytosis
Regulates: negatively regulates pinocytosis
Child terms with annotated genes: negative regulation of macropinocytosis (1)
